# autosomal dominant nocturnal frontal lobe epilepsy 3

Organism: Homo sapiens
Source: Alliance of Genome Resources disease annotations
Evidence codes: IAGP association of genotype and phenotype; IEA electronic annotation

An autosomal dominant nocturnal frontal lobe epilepsy that has material basis in heterozygous mutation in the CHRNB2 gene on chromosome 1q21.

Associated genes (1):
- CHRNB2 (cholinergic receptor nicotinic beta 2 subunit): implicated via orthology, IEA based on Chrnb2 (Mmu) | implicated, IAGP

Identifier: DOID:0060684
Synonyms: ENFL3; EPILEPSY, NOCTURNAL FRONTAL LOBE, TYPE 3; nocturnal frontal lobe epilepsy 3
Parent terms: is a autosomal dominant nocturnal frontal lobe epilepsy
